Organism: Homo sapiens
Source: Enrichr library Enrichr Users Contributed Lists 2020
Set type: gene lists contributed by users
Resource: https://maayanlab.cloud/Enrichr

Up-regulated or higher (64):
AKR1B1, ALAS1, BST2, CXCL1, CXCL2, CXCL3, CYP27B1, DTX3L, EPSTI1, EREG, F3, FN1, GBP5, IER3, IFI35, IFI44, IFI44L, IFIH1, IFIT1, IFIT1B, IFIT3, IFITM1, IFITM2, IFITM3, IL1RN,
IL6, IRF7, ISG15, LAP3, LYN, MAFF, MLKL, MX1, MX2, NAGK, NAMPT, NFKBIA, OAS1, OAS2, OAS3, P2RY6, PARP12, PARP14, PARP9, PLSCR1, PSMB8, PSMB9, PSME2, PSTPIP2, SAMD9L,
SAT1, SLC25A28, SOD2, ST3GAL5, STAT1, STAT2, TAP1, TNFAIP3, TOR1B, TRIM21, TRIM25, UBE2L6, UPP1, XAF1

Gene list: SARS-COV-2-S3-2-UP HYDROXYCHLOROQUINE
